# rno-miR-328b-3p

Organism: Rattus norvegicus
Source: miRDB v6.0
Method: targets predicted by MirTarget, scored from 50 to 100; a score above 80 is most likely real

Predicted targets, score 80 to 90 (12):
- Ulk2 (unc-51 like autophagy activating kinase 2)
- Ttc38 (tetratricopeptide repeat domain 38)
- Chrna4 (cholinergic receptor nicotinic alpha 4 subunit)
- Cpt1a (carnitine palmitoyltransferase 1A)
- Drd1 (dopamine receptor D1)
- Meis2 (Meis homeobox 2)
- Kirrel3 (kirre like nephrin family adhesion molecule 3)
- Tesk2 (testis associated actin remodelling kinase 2)
- Myo19 (myosin XIX)
- Nr3c1 (nuclear receptor subfamily 3, group C, member 1)
- Enho (energy homeostasis associated)
- Drgx (dorsal root ganglia homeobox)

Predicted targets, score 90 to 100 (3):
Casq1 Prss8 Tcf7l2
